mammary gland epithelial cell proliferation
Mus musculus, Gene Ontology annotations

The multiplication or reproduction of mammary gland epithelial cells, resulting in the expansion of a cell population. Mammary gland epithelial cells make up the covering of surfaces of the mammary gland. The mammary gland is a large compound sebaceous gland that in female mammals is modified to secrete milk.

Identifier: GO:0033598
Parent terms: is a epithelial cell proliferation; part of mammary gland epithelium development
Child terms with annotated genes: epithelial cell proliferation involved in mammary gland duct elongation (5)
Aspect: biological process
Evidence codes: IDA direct assay; IGI genetic interaction; IMP mutant phenotype

Genes annotated directly (10):
- Btrc (beta-transducin repeat containing protein): acts upstream of or within, IMP (occurs in mammary gland epithelium) PMID:15340078
- Ccnd1 (cyclin D1): acts upstream of or within, IGI with Chuk (occurs in mammary gland alveolus) PMID:11747812
- Cebpb (CCAAT/enhancer binding protein beta): acts upstream of or within, IMP (occurs in mammary gland) PMID:10683373
- Chuk (conserved helix-loop-helix ubiquitous kinase): acts upstream of or within, IGI with Ccnd1 (occurs in mammary gland alveolus) PMID:11747812; IMP (occurs in mammary gland alveolus) PMID:11747812
- Epha2 (Eph receptor A2): involved in, IMP PMID:19321667
- Id2 (inhibitor of DNA binding 2): involved in, IMP PMID:12456807
- Mapk1 (mitogen-activated protein kinase 1): acts upstream of or within, IDA PMID:18604197
- Med1 (mediator complex subunit 1): acts upstream of or within, IMP (occurs in mammary gland duct) PMID:15843544; IMP PMID:20351249
- Stat6 (signal transducer and activator of transcription 6): acts upstream of or within, IMP (occurs in mammary gland) PMID:22588720
- Tnfsf11 (tumor necrosis factor (ligand) superfamily, member 11): acts upstream of or within, IMP (occurs in mammary gland alveolus) PMID:11051546

Further genes annotated to more specific terms (4):
- Areg (amphiregulin)
- Esr1 (estrogen receptor 1 (alpha))
- Tfap2c (transcription factor AP-2, gamma)
- Wnt5a (WNT family member 5A)
